Unfavorable prognostic genes in Lung Adenocarcinoma (validation)
Homo sapiens, Human Protein Atlas

Genes (779):
- RUMY2: (validated, p 5.80e-4)
- CDK16 (cyclin dependent kinase 16): (potential, p 2.79e-5)
- HMGB2: (potential, p 1.05e-4)
- ARPC4: (potential, p 1.36e-4)
- YARS1: (potential, p 6.13e-4)
- CMTM3: (potential, p 2.60e-4)
- DKK1 (dickkopf Wnt signaling pathway inhibitor 1): (validated, p 3.46e-4)
- FANCD2: (potential, p 6.14e-4)
- GPR4: (potential, p 7.24e-4)
- MRPL49: (potential, p 7.57e-4)
- MRPL47: (validated, p 3.58e-4)
- SAP30BP: (potential, p 9.73e-5)
- NFXL1: (potential, p 6.42e-5)
- BAG3: (potential, p 5.92e-7)
- LYAR: (validated, p 4.49e-4)
- FADD: (validated, p 6.52e-5)
- ZNF282: (potential, p 1.39e-4)
- MRPS24: (validated, p 6.26e-4)
- FGD1: (potential, p 8.38e-4)
- PGK1: (potential, p 1.17e-4)
- OSMR: (potential, p 2.92e-4)
- MYC: (potential, p 4.02e-4)
- IL1RN: (potential, p 3.17e-4)
- PLAT: (potential, p 1.83e-4)
- ILK: (potential, p 2.57e-4)
- GCN1: (potential, p 4.54e-5)
- FRMD8: (potential, p 6.99e-4)
- SLC10A7: (potential, p 2.87e-4)
- FXR1: (validated, p 2.68e-4)
- HK1 (hexokinase 1): (potential, p 6.43e-4)
- ASCC3: (potential, p 2.18e-4)
- HMGXB4: (potential, p 5.32e-4)
- ACD: (potential, p 1.84e-4)
- RFC3: (potential, p 1.23e-4)
- CBX1: (validated, p 1.55e-4)
- SMPX: (potential, p 8.54e-4)
- GPR37: (validated, p 9.13e-4)
- KCTD5: (potential, p 3.52e-4)
- SLC39A10: (potential, p 9.55e-5)
- LSM12: (validated, p 6.24e-4)
- MCM4: (validated, p 6.35e-5)
- TIMM8A: (potential, p 3.61e-4)
- TTC17: (potential, p 8.03e-4)
- TCP11L1: (potential, p 6.62e-4)
- KIF2C: (validated, p 2.26e-5)
- CYRIB: (potential, p 7.16e-4)
- MYO19: (validated, p 1.21e-4)
- SRPK1: (potential, p 7.17e-5)
- RPP25L: (potential, p 9.67e-4)
- CKAP5: (potential, p 6.42e-5)
- IRAK1: (potential, p 2.54e-4)
- TUBB (tubulin beta class I): (potential, p 7.48e-7)
- FAM114A1: (potential, p 5.67e-4)
- MRPL3: (validated, p 3.96e-4)
- UBE2O: (potential, p 9.15e-5)
- CFAP251: (potential, p 3.19e-4)
- CMAS: (validated, p 4.37e-4)
- LSM5: (validated, p 3.73e-4)
- SACK1A: (validated, p 4.98e-4)
- PPME1: (potential, p 1.79e-4)
- TULP3: (potential, p 6.73e-4)
- ZWINT: (validated, p 5.54e-4)
- ARLN: (potential, p 8.15e-4)
- ARL9: (potential, p 4.59e-4)
- NOP16: (validated, p 7.50e-4)
- LDOC1: (potential, p 5.96e-4)
- TM4SF19: (validated, p 9.36e-4)
- UTP14A: (potential, p 6.64e-5)
- LARP1: (validated, p 1.68e-4)
- SUGCT: (potential, p 5.78e-4)
- TACC3: (validated, p 3.77e-4)
- TM9SF4: (potential, p 2.89e-4)
- EIF4G1: (potential, p 5.59e-6)
- RAP2B (RAP2B, member of RAS oncogene family): (potential, p 1.79e-4)
- WDR43: (potential, p 6.25e-5)
- SMIM15: (validated, p 7.69e-5)
- MMP14 (matrix metallopeptidase 14): (potential, p 2.56e-5)
- NOTCH3: (potential, p 1.06e-4)
- GOLT1B: (potential, p 1.77e-4)
- LEF1: (potential, p 6.48e-4)
- OLFML2A: (potential, p 7.91e-4)
- RPL35A: (potential, p 4.53e-4)
- C18orf54 (chromosome 18 open reading frame 54): (validated, p 2.69e-5)
- MRPS6: (potential, p 2.83e-4)
- ZC3HAV1L: (potential, p 4.98e-4)
- CYFIP1: (potential, p 9.91e-4)
- GEMIN5: (potential, p 1.10e-4)
- TOMM5: (potential, p 8.99e-4)
- DCAF12 (DDB1 and CUL4 associated factor 12): (potential, p 1.27e-5)
- TCOF1: (potential, p 3.93e-5)
- MTHFD1L: (validated, p 9.33e-4)
- SF3B4: (potential, p 1.87e-4)
- CAPZA1 (capping actin protein of muscle Z-line subunit alpha 1): (validated, p 9.36e-4)
- PDCD11: (potential, p 9.57e-4)
- RGS10: (potential, p 6.62e-5)
- STEAP1: (validated, p 2.89e-5)
- SUV39H1 (SUV39H1 histone lysine methyltransferase): (potential, p 2.16e-5)
- BICD1: (potential, p 1.23e-4)
- TPM4: (potential, p 6.65e-4)
- LRCH3 (leucine rich repeats and calponin homology domain containing 3): (potential, p 6.02e-4)
- FOXK2: (potential, p 7.13e-4)
- E2F8 (E2F transcription factor 8): (potential, p 7.58e-5)
- CCDC137: (validated, p 1.79e-4)
- SMS: (validated, p 8.14e-4)
- RHOD: (potential, p 7.35e-4)
- LMNB1: (potential, p 2.05e-5)
- SACS: (validated, p 7.93e-4)
- PLAU: (potential, p 4.46e-4)
- ANO1: (potential, p 6.93e-4)
- PML: (potential, p 9.65e-4)
- GAR1: (validated, p 6.17e-5)
- TPCN1: (potential, p 5.13e-4)
- SLC7A1: (potential, p 1.10e-4)
- DAD1: (validated, p 5.07e-4)
- CHORDC1: (validated, p 5.26e-5)
- BRMS1: (potential, p 6.86e-4)
- HNRNPA1: (potential, p 8.58e-4)
- PRMT2IP: (potential, p 4.27e-4)
- SSRP1: (validated, p 8.42e-5)
- POP1: (potential, p 8.16e-4)
- CHM: (potential, p 9.83e-4)
- EDC3: (potential, p 2.62e-5)
- VSTM2L: (potential, p 9.43e-4)
- GOSR1: (potential, p 8.50e-4)
- OSER1 (oxidative stress responsive serine rich 1): (potential, p 6.75e-4)
- PMM2 (phosphomannomutase 2): (potential, p 2.32e-4)
- NCAPG: (validated, p 3.63e-4)
- RPL39L: (validated, p 5.15e-4)
- C1orf54: (potential, p 5.07e-4)
- COL8A1: (potential, p 4.01e-4)
- ESPL1: (validated, p 1.36e-4)
- FIRRM: (validated, p 1.09e-4)
- SRD5A3: (potential, p 8.68e-4)
- SPATS2L: (potential, p 4.95e-4)
- PPAT: (potential, p 5.06e-5)
- CTTN: (potential, p 7.98e-5)
- MTMR11: (potential, p 2.50e-4)
- RPUSD4: (potential, p 4.64e-6)
- TIMP1: (potential, p 3.10e-4)
- CCL7: (potential, p 4.86e-4)
- HNRNPC: (validated, p 6.00e-4)
- IQCJ-SCHIP1: (potential, p 6.99e-4)
- PDK3: (potential, p 1.27e-4)
- PUM3: (potential, p 4.67e-4)
- ACTB (actin beta): (validated, p 4.83e-6)
- LOXL2: (validated, p 1.68e-5)
- RPL36A (ribosomal protein L36a): (potential, p 8.84e-4)
- ELOVL6: (validated, p 5.47e-4)
- ARF1: (potential, p 3.53e-4)
- SF3B2: (potential, p 4.76e-5)
- VEGFA: (potential, p 7.04e-4)
- PACS1: (validated, p 5.88e-5)
- MBOAT2: (potential, p 2.29e-5)
- ITGB3: (potential, p 1.51e-4)
- CKLF-CMTM1: (potential, p 2.88e-5)
- KNTC1: (potential, p 7.82e-4)
- MAP4K4 (mitogen-activated protein kinase kinase kinase kinase 4): (potential, p 2.70e-5)
- OSBPL10: (potential, p 3.88e-4)
- MRPS30: (potential, p 3.92e-4)
- CCDC86: (validated, p 3.61e-4)
- DKC1: (potential, p 1.66e-4)
- ERCC6L: (validated, p 1.95e-5)
- NIFK: (validated, p 8.39e-4)
- RAD54L: (validated, p 2.43e-4)
- HTRA3: (potential, p 4.64e-4)
- DCPS: (potential, p 2.15e-4)
- ELK1: (potential, p 7.49e-4)
- IFNAR2: (potential, p 8.05e-4)
- E2F7: (validated, p 4.46e-4)
- TANC2: (potential, p 7.89e-5)
- JRKL: (potential, p 9.22e-4)
- GPI: (validated, p 7.84e-4)
- RRP8: (potential, p 4.79e-4)
- ASF1B: (validated, p 3.22e-5)
- SCYL1: (potential, p 2.96e-5)
- CXorf38: (potential, p 4.75e-4)
- TRMT10C: (potential, p 9.96e-4)
- GBE1: (validated, p 5.21e-4)
- CPD: (potential, p 6.88e-4)
- TOMM70: (potential, p 4.16e-4)
- WDR74 (WD repeat domain 74): (potential, p 6.55e-4)
- NAT10: (potential, p 7.49e-7)
- LGALS1: (potential, p 8.27e-4)
- CNIH3: (potential, p 1.04e-4)
- ZFAND2A (zinc finger AN1-type containing 2A): (potential, p 1.68e-4)
- TGFBI (transforming growth factor beta induced): (potential, p 1.30e-4)
- DEDD: (potential, p 3.46e-5)
- ZNF593: (potential, p 1.67e-4)
- LARP1B (La ribonucleoprotein 1B): (potential, p 5.05e-4)
- BRCA1: (validated, p 1.42e-4)
- RSRC1: (potential, p 9.01e-4)
- KDELR1: (potential, p 5.30e-4)
- NET1 (neuroepithelial cell transforming 1): (potential, p 7.99e-4)
- RAB1B: (potential, p 7.27e-4)
- DLL4: (potential, p 6.99e-4)
- PRRG4: (potential, p 3.68e-4)
- VANGL1: (validated, p 2.33e-4)
- INCENP: (potential, p 1.82e-4)
- RBMX2: (potential, p 6.64e-4)
- GINS3: (potential, p 1.30e-5)
- URB2: (potential, p 1.04e-4)
- RNF31: (potential, p 2.94e-4)
- TUBA1C: (validated, p 1.28e-5)
- GNB2: (potential, p 8.45e-4)
- NYNRIN: (potential, p 8.35e-4)
- EIF3C: (potential, p 6.47e-5)
- PSMD10: (potential, p 1.80e-4)
- PGAM1: (validated, p 8.47e-5)
- RRAS2: (potential, p 3.76e-4)
- GRB10: (validated, p 8.39e-4)
- SUMO2 (small ubiquitin like modifier 2): (validated, p 7.56e-5)
- NID2: (potential, p 2.36e-4)
- SKA3: (validated, p 2.54e-4)
- EI24 (EI24 autophagy associated transmembrane protein): (potential, p 9.49e-6)
- GANAB: (potential, p 4.73e-4)
- TRA2B: (potential, p 5.14e-4)
- MMP12: (potential, p 9.10e-4)
- PDLIM4: (potential, p 2.94e-4)
- MCM10: (validated, p 3.15e-4)
- CEP152: (validated, p 1.25e-4)
- PTPRG: (potential, p 1.57e-4)
- SPC24: (validated, p 2.32e-4)
- THOC7: (potential, p 4.84e-4)
- ADSL: (potential, p 7.65e-4)
- STX5: (potential, p 3.88e-4)
- CTBP2: (validated, p 8.42e-4)
- EHMT1: (potential, p 7.28e-4)
- STX2: (potential, p 8.27e-4)
- OTUB1: (validated, p 3.21e-5)
- POSTN: (potential, p 8.86e-4)
- INTS5: (potential, p 1.32e-4)
- ALDH18A1: (potential, p 8.95e-4)
- VGLL4: (potential, p 1.17e-4)
- EHD1: (potential, p 9.09e-4)
- DDX27: (potential, p 1.88e-4)
- PGF: (potential, p 6.21e-5)
- GTF3C6: (validated, p 9.16e-4)
- SUV39H2: (potential, p 5.58e-4)
- KIF20A: (validated, p 4.64e-5)
- CD300E: (potential, p 5.43e-4)
- PSMC3IP: (potential, p 4.25e-4)
- MCM6: (potential, p 7.11e-4)
- CDC20: (validated, p 5.85e-5)
- COL4A1: (potential, p 4.13e-5)
- TOP1: (potential, p 1.37e-4)
- LRPPRC: (potential, p 3.67e-4)
- SARS1: (potential, p 9.47e-4)
- SLC35F2: (potential, p 1.02e-4)
- GJC1: (potential, p 1.35e-5)
- SIAH2: (potential, p 1.81e-4)
- BMP2K: (potential, p 4.20e-4)
- MYBL2: (validated, p 7.37e-4)
- PEA15: (potential, p 3.57e-4)
- YBX1: (validated, p 2.92e-4)
- UBAP1: (potential, p 1.21e-6)
- SIGMAR1: (potential, p 1.92e-5)
- CCT5: (validated, p 1.92e-4)
- EXOSC7: (potential, p 7.06e-4)
- FHL2: (potential, p 8.24e-6)
- ANKRD50: (potential, p 5.85e-5)
- TGIF2-RAB5IF: (potential, p 2.73e-5)
- AP3S1: (validated, p 9.71e-4)
- DAP: (potential, p 2.26e-4)
- ACTR3: (potential, p 1.36e-5)
- TTI1 (TELO2 interacting protein 1): (potential, p 7.50e-6)
- STT3A (STT3 oligosaccharyltransferase complex catalytic subunit A): (potential, p 9.60e-4)
- TTC4: (potential, p 8.34e-4)
- TOP6BL: (potential, p 6.02e-4)
- UBE2R2: (potential, p 4.65e-4)
- H2BC18: (potential, p 9.72e-5)
- SPSB1: (potential, p 1.98e-4)
- BUB1B: (validated, p 2.38e-4)
- RPF2 (ribosome production factor 2 homolog): (potential, p 1.52e-4)
- LRRC8A: (potential, p 3.71e-5)
- RPS7: (potential, p 9.24e-4)
- MKI67: (validated, p 4.94e-5)
- OTULIN: (potential, p 6.11e-4)
- CDK4: (potential, p 3.19e-4)
- BMP1: (validated, p 1.14e-4)
- QSER1 (glutamine and serine rich 1): (potential, p 9.00e-5)
- RBM41: (potential, p 8.39e-4)
- UPP1: (validated, p 9.94e-5)
- CFL1: (validated, p 9.50e-8)
- DEPDC1B: (validated, p 1.82e-5)
- FHL3: (validated, p 3.69e-7)
- RRM1 (ribonucleotide reductase catalytic subunit M1): (potential, p 4.80e-6)
- PIF1: (potential, p 5.55e-4)
- PELO: (potential, p 1.74e-4)
- CDCA4: (validated, p 8.93e-4)
- ACBD3: (potential, p 7.01e-4)
- CAP1 (cyclase associated actin cytoskeleton regulatory protein 1): (potential, p 2.97e-4)
- BMS1: (potential, p 7.50e-5)
- GMPS: (validated, p 1.78e-4)
- MAP2K1: (potential, p 1.17e-4)
- TUBG1: (validated, p 5.01e-4)
- PFKFB4: (potential, p 8.84e-4)
- KIF15: (potential, p 3.13e-4)
- RFT1: (potential, p 3.68e-5)
- CREB3: (potential, p 2.08e-6)
- SCARB2: (potential, p 6.24e-4)
- ALG3: (validated, p 1.03e-4)
- GABPB1: (potential, p 3.13e-4)
- RAB38: (potential, p 4.27e-4)
- FKBP10: (potential, p 7.25e-4)
- DNTTIP1: (potential, p 3.44e-4)
- RRP9: (potential, p 5.31e-4)
- COL5A3: (potential, p 5.77e-4)
- FTSJ3: (potential, p 1.66e-5)
- ZNF622: (potential, p 9.14e-4)
- WDR3: (potential, p 3.62e-4)
- SLC5A3: (potential, p 2.36e-4)
- ABCE1: (potential, p 2.59e-4)
- CHAF1B: (validated, p 1.30e-5)
- LHFPL2: (potential, p 1.46e-5)
- CARM1: (potential, p 4.70e-4)
- DSE: (potential, p 2.07e-4)
- STYXL1: (potential, p 3.97e-4)
- PGM2L1 (phosphoglucomutase 2 like 1): (potential, p 3.67e-4)
- RNF26 (ring finger protein 26): (potential, p 2.20e-4)
- ZCCHC7: (potential, p 1.04e-4)
- SH3BP5L (SH3 binding domain protein 5 like): (potential, p 6.38e-4)
- PPP1R14B: (validated, p 1.13e-4)
- PLOD1 (procollagen-lysine,2-oxoglutarate 5-dioxygenase 1): (validated, p 3.28e-5)
- MYH9: (potential, p 2.17e-5)
- MEN1: (potential, p 8.79e-4)
- ARHGAP1 (Rho GTPase activating protein 1): (potential, p 5.47e-7)
- NKRF: (potential, p 1.30e-5)
- ACSL1: (potential, p 5.71e-4)
- CCDC51: (potential, p 3.22e-4)
- TTC9C: (potential, p 5.55e-4)
- SEC61G: (validated, p 4.65e-4)
- UHRF2: (potential, p 1.93e-4)
- SPTBN2: (potential, p 7.79e-4)
- PRPF19: (potential, p 2.15e-4)
- ZNF197 (zinc finger protein 197): (potential, p 9.19e-4)
- TRIP13: (validated, p 5.99e-6)
- MELK (maternal embryonic leucine zipper kinase): (validated, p 5.78e-5)
- GPR176: (potential, p 7.58e-5)
- HROB: (validated, p 2.26e-4)
- PHLDA1: (potential, p 1.46e-4)
- RPS2 (ribosomal protein S2): (potential, p 7.31e-4)
- JMJD6: (potential, p 5.49e-5)
- PLIN3: (validated, p 1.23e-4)
- EIF3M: (validated, p 7.94e-5)
- CAPRIN1: (potential, p 7.28e-4)
- USP4: (potential, p 9.47e-5)
- PPRC1: (potential, p 3.77e-4)
- SHQ1: (potential, p 7.52e-4)
- HNRNPR: (potential, p 5.88e-4)
- B3GNT5 (UDP-GlcNAc:betaGal beta-1,3-N-acetylglucosaminyltransferase 5): (validated, p 5.98e-5)
- CENPI: (potential, p 1.14e-4)
- IMPDH2: (potential, p 2.78e-4)
- KIF4A: (validated, p 3.22e-4)
- KIFC1: (validated, p 4.60e-4)
- CMSS1: (potential, p 8.21e-5)
- COL15A1: (potential, p 1.63e-4)
- NONO: (potential, p 5.21e-4)
- POLR1A: (potential, p 7.50e-6)
- MCAM: (potential, p 4.77e-5)
- SIX4: (potential, p 4.33e-4)
- CLNS1A: (potential, p 2.79e-4)
- SNAPC4: (potential, p 4.19e-4)
- PHF19: (potential, p 9.49e-7)
- SLC25A22: (potential, p 7.53e-5)
- SF3B3: (potential, p 7.57e-4)
- METTL1: (potential, p 2.33e-4)
- ZNF384: (potential, p 5.41e-5)
- VCP: (potential, p 8.37e-4)
- RUNX1: (potential, p 1.69e-4)
- KPNB1 (karyopherin subunit beta 1): (potential, p 4.21e-5)
- SLBP: (potential, p 1.36e-4)
- BTBD2: (potential, p 2.07e-4)
- POLD2: (validated, p 7.08e-4)
- RBPJ: (potential, p 2.10e-4)
- COMMD6: (potential, p 9.62e-4)
- C1orf174: (potential, p 7.31e-4)
- SNRPA: (validated, p 2.19e-4)
- TNFSF4: (potential, p 8.24e-4)
- YBX3: (potential, p 8.77e-4)
- SLC4A7: (potential, p 7.49e-5)
- ZMAT3 (zinc finger matrin-type 3): (potential, p 1.05e-4)
- ADAMTS14: (potential, p 1.63e-4)
- TMEM185B: (validated, p 9.43e-4)
- KCNK13: (potential, p 9.35e-4)
- TEAD4: (potential, p 1.36e-4)
- LRRC59: (potential, p 7.97e-5)
- PLP2: (potential, p 2.07e-5)
- YIF1A: (potential, p 8.85e-4)
- PPP1CA: (potential, p 1.11e-5)
- BARX2: (potential, p 1.27e-4)
- HILPDA: (potential, p 8.29e-5)
- ALG10: (potential, p 2.18e-4)
- SUGT1: (potential, p 2.85e-8)
- HAUS6: (potential, p 5.06e-4)
- SEMA4C: (potential, p 7.23e-4)
- INTS4: (potential, p 9.76e-4)
- ZFPL1: (potential, p 7.27e-6)
- PARL: (potential, p 3.40e-4)
- COA4: (potential, p 9.47e-4)
- TMA16: (validated, p 2.18e-5)
- FARP1: (potential, p 6.89e-5)
- MRPS22: (potential, p 4.17e-4)
- NUP62: (potential, p 3.59e-4)
- H2BC5: (potential, p 2.49e-4)
- MRPL58 (mitochondrial ribosomal protein L58): (potential, p 4.69e-4)
- PSMB5: (potential, p 2.12e-4)
- TRIM59: (validated, p 2.70e-4)
- CCNF: (potential, p 4.23e-4)
- OGFOD1: (potential, p 6.92e-4)
- GNA12 (G protein subunit alpha 12): (potential, p 9.59e-4)
- LRATD2: (potential, p 3.95e-4)
- PYGL (glycogen phosphorylase L): (validated, p 8.19e-4)
- RBM17: (potential, p 6.42e-5)
- SIGLEC7: (potential, p 8.95e-4)
- CNNM4: (potential, p 7.27e-4)
- CD276: (potential, p 4.79e-4)
- ECE1: (potential, p 2.60e-4)
- CA9: (potential, p 4.33e-5)
- TUBA1B: (validated, p 3.96e-5)
- B3GNT6: (potential, p 2.20e-4)
- AMBRA1: (potential, p 3.32e-4)
- CIB1 (calcium and integrin binding 1): (potential, p 8.69e-5)
- GRHL3: (potential, p 1.68e-4)
- RPS6KB1 (ribosomal protein S6 kinase B1): (potential, p 3.95e-4)
- STK24: (validated, p 3.20e-5)
- EIF2B4: (potential, p 3.62e-4)
- YWHAG: (validated, p 1.54e-4)
- CFAP20DC: (potential, p 9.65e-6)
- GNAS: (potential, p 3.14e-4)
- RUMY4: (validated, p 2.04e-5)
- EIF3B: (potential, p 9.35e-5)
- IGBP1: (potential, p 6.20e-4)
- XPNPEP1 (X-prolyl aminopeptidase 1): (potential, p 4.47e-4)
- TEAD1: (potential, p 9.20e-5)
- DDIT4: (validated, p 5.37e-4)
- NAF1 (nuclear assembly factor 1 ribonucleoprotein): (potential, p 3.29e-4)
- CLIC4: (potential, p 6.26e-4)
- FANCI: (potential, p 2.11e-4)
- IGF1R: (potential, p 3.73e-4)
- UBE2C: (validated, p 1.59e-4)
- DPF2: (potential, p 9.13e-7)
- MRPL11: (validated, p 2.96e-4)
- BDKRB2: (potential, p 3.28e-4)
- BIRC5 (baculoviral IAP repeat containing 5): (validated, p 2.52e-4)
- C1RL: (potential, p 1.37e-4)
- PIK3CA: (potential, p 4.92e-4)
- TTLL12: (validated, p 5.74e-5)
- HIVEP2: (potential, p 7.25e-4)
- GNL3: (potential, p 7.80e-7)
- KNSTRN: (validated, p 6.92e-4)
- NETO2: (potential, p 8.17e-4)
- HYCC1: (potential, p 8.27e-4)
- GMEB1: (potential, p 1.49e-4)
- NIBAN2: (potential, p 8.43e-4)
- DNAAF5: (potential, p 4.29e-4)
- TICRR (TOPBP1 interacting checkpoint and replication regulator): (validated, p 8.13e-5)
- MRTO4: (potential, p 1.73e-4)
- CTDSP1: (potential, p 2.92e-4)
- LY6K: (validated, p 3.06e-4)
- ERO1A: (validated, p 1.26e-4)
- OXSR1: (potential, p 5.56e-4)
- NABP2: (potential, p 9.91e-4)
- NACA: (validated, p 9.51e-6)
- TNIP2: (potential, p 1.64e-5)
- ALDOA: (validated, p 7.09e-4)
- CCNB1: (validated, p 4.74e-4)
- ANLN: (validated, p 1.34e-4)
- ENSG00000256514: (potential, p 8.97e-5)
- SNRNP70: (validated, p 4.26e-4)
- PPP6R3: (potential, p 1.06e-4)
- P2RY6: (validated, p 7.51e-4)
- ADAM12: (potential, p 7.32e-4)
- LPP (LIM domain containing preferred translocation partner in lipoma): (potential, p 9.24e-4)
- YIPF1: (potential, p 7.39e-4)
- KIF14: (validated, p 1.61e-4)
- MTHFSD: (potential, p 1.05e-4)
- GINS2: (validated, p 2.60e-4)
- CS: (potential, p 6.51e-4)
- SMARCC1 (SWI/SNF related BAF chromatin remodeling complex subunit C1): (potential, p 6.62e-4)
- GNL2: (potential, p 3.51e-4)
- SERPINH1: (validated, p 9.64e-6)
- GFPT2 (glutamine--fructose-6-phosphate transaminase 2): (potential, p 2.84e-4)
- MIS18A: (validated, p 8.34e-5)
- ITGA5: (potential, p 1.36e-5)
- NRP1: (potential, p 1.36e-4)
- MRFAP1: (validated, p 2.42e-4)
- ZNF692: (potential, p 9.88e-5)
- SACK1D: (validated, p 1.89e-4)
- NUP188: (potential, p 2.62e-5)
- PDLIM1 (PDZ and LIM domain 1): (potential, p 4.17e-5)
- PIK3R6: (potential, p 6.60e-4)
- FAM216A: (potential, p 5.93e-4)
- MIF: (validated, p 6.75e-4)
- NUDT1: (validated, p 6.07e-4)
- TRIM6: (validated, p 1.41e-6)
- LDHA: (validated, p 7.09e-5)
- SYDE1: (potential, p 4.48e-4)
- DGKH: (potential, p 2.26e-4)
- PRC1: (validated, p 1.32e-4)
- CD300A: (potential, p 7.08e-4)
- ERAP2: (potential, p 1.50e-4)
- SBNO1: (potential, p 1.01e-4)
- CRABP2: (potential, p 4.06e-5)
- CUL7: (potential, p 5.63e-4)
- POGLUT2: (potential, p 4.11e-4)
- SEC23A: (potential, p 4.70e-5)
- GAPDH: (validated, p 1.15e-5)
- RCN1: (validated, p 3.74e-5)
- ZMYM5: (potential, p 8.64e-5)
- NOCT: (potential, p 8.44e-4)
- MAP4: (potential, p 2.11e-4)
- NCF2: (potential, p 5.83e-4)
- CDYL2: (potential, p 7.42e-4)
- SPP1: (potential, p 3.58e-5)
- SLC2A1: (validated, p 3.54e-4)
- NSUN2: (potential, p 3.34e-5)
- DPP3: (potential, p 9.53e-4)
- TWNK: (potential, p 5.28e-4)
- CTHRC1: (potential, p 1.17e-4)
- UBE3C (ubiquitin protein ligase E3C): (potential, p 1.89e-5)
- HP: (potential, p 3.47e-4)
- BUB3: (validated, p 4.00e-4)
- PYCR1: (potential, p 2.15e-4)
- ITGB1 (integrin subunit beta 1): (validated, p 7.17e-4)
- PFDN2: (potential, p 4.14e-4)
- HMMR: (validated, p 3.79e-4)
- RPL15: (potential, p 1.93e-5)
- SPINT1: (potential, p 6.63e-5)
- MORF4L2: (potential, p 1.04e-5)
- XPOT: (potential, p 5.12e-4)
- CLDN12: (potential, p 2.89e-4)
- AK4: (validated, p 7.45e-5)
- P4HA2: (potential, p 7.16e-5)
- RASA2: (potential, p 8.58e-4)
- ARHGEF39: (potential, p 3.12e-4)
- MARCHF6: (potential, p 1.26e-4)
- SRRD: (potential, p 6.61e-4)
- EMP1 (epithelial membrane protein 1): (potential, p 4.90e-4)
- DAB2: (potential, p 3.84e-4)
- TENT4A: (potential, p 9.51e-4)
- NME2: (potential, p 8.25e-4)
- SEMA7A: (potential, p 3.67e-4)
- NUFIP1: (potential, p 4.98e-5)
- P3H1: (potential, p 3.83e-4)
- PLK4: (validated, p 3.77e-4)
- TTF1: (potential, p 2.14e-4)
- CKAP2L: (validated, p 4.81e-5)
- CAPZB: (validated, p 4.17e-4)
- SLC16A3: (validated, p 7.01e-4)
- CHST1: (potential, p 6.39e-5)
- ANXA5 (annexin A5): (potential, p 6.23e-4)
- ZGRF1 (zinc finger GRF-type containing 1): (potential, p 2.70e-4)
- DENND1A: (potential, p 1.62e-4)
- IQGAP3: (potential, p 1.18e-4)
- RAD51: (validated, p 5.33e-5)
- CCT8: (validated, p 2.79e-4)
- TK1: (validated, p 8.73e-4)
- TFDP1: (validated, p 2.69e-5)
- GALNT6: (potential, p 8.42e-4)
- PKM: (validated, p 1.98e-6)
- ZCCHC9: (potential, p 4.60e-4)
- ACTN1: (potential, p 3.40e-4)
- ZDHHC9 (zDHHC palmitoyltransferase 9): (potential, p 4.60e-4)
- STAU1: (potential, p 2.15e-5)
- BEND6: (validated, p 3.90e-4)
- ADAR: (potential, p 8.44e-4)
- PRPSAP1: (potential, p 3.93e-5)
- S1PR3 (sphingosine-1-phosphate receptor 3): (potential, p 6.85e-5)
- KNL1: (validated, p 1.86e-4)
- TRMT112: (potential, p 7.18e-4)
- ACTL6A: (validated, p 8.83e-4)
- MCM8: (validated, p 9.62e-4)
- PMEPA1: (validated, p 1.03e-4)
- EWSR1: (potential, p 2.64e-4)
- SLC25A43: (potential, p 5.96e-4)
- DAPP1: (potential, p 5.74e-4)
- TPX2: (validated, p 8.22e-4)
- PICALM: (potential, p 1.18e-5)
- IQSEC2: (potential, p 4.75e-4)
- ZPR1: (validated, p 2.20e-4)
- IL17RD: (potential, p 2.88e-4)
- MFGE8: (potential, p 4.02e-5)
- SEPTIN9: (potential, p 3.53e-4)
- HSPA6: (potential, p 2.78e-4)
- NDUFS3: (potential, p 6.58e-4)
- WDR1: (validated, p 6.17e-4)
- SYT12: (potential, p 6.69e-4)
- HDAC7: (potential, p 9.03e-4)
- EHD4: (potential, p 1.83e-5)
- PPP1R14D: (potential, p 1.05e-4)
- CSPG4: (potential, p 9.38e-4)
- C11orf68: (potential, p 9.93e-4)
- FBXO45: (validated, p 4.27e-4)
- TIPE1: (potential, p 3.84e-5)
- SERBP1: (validated, p 8.61e-4)
- IL2RA: (potential, p 2.71e-4)
- NRIP1: (potential, p 1.57e-5)
- PTX3: (potential, p 2.01e-4)
- FIBP: (potential, p 1.06e-5)
- PDLIM7: (validated, p 5.27e-4)
- NMD3: (potential, p 2.47e-4)
- PMAIP1: (potential, p 4.11e-4)
- DIAPH3: (validated, p 6.75e-5)
- SEC13: (potential, p 4.23e-4)
- EXO1: (validated, p 1.72e-4)
- FAM3C: (potential, p 5.66e-5)
- SLC43A1 (solute carrier family 43 member 1): (potential, p 1.04e-4)
- CD163: (potential, p 7.35e-5)
- SHISA5: (potential, p 2.29e-4)
- IFRD2: (potential, p 1.34e-4)
- CALU: (potential, p 5.37e-4)
- RNF19A: (potential, p 5.64e-4)
- CBS: (potential, p 1.31e-5)
- IFI16: (potential, p 9.33e-4)
- PSMC5: (validated, p 2.11e-5)
- NOLC1: (potential, p 1.33e-4)
- POC1A: (validated, p 1.46e-4)
- FOXM1 (forkhead box M1): (validated, p 8.54e-4)
- ANPEP: (potential, p 4.98e-4)
- POLR1E: (potential, p 2.31e-4)
- C4orf46: (potential, p 4.72e-4)
- SIX1: (potential, p 3.04e-4)
- ANXA11: (potential, p 2.16e-4)
- NEK6: (potential, p 7.27e-4)
- RASAL2: (potential, p 9.38e-6)
- ZNF267: (potential, p 9.40e-4)
- KIF18B: (validated, p 2.95e-4)
- PLOD2: (validated, p 1.01e-6)
- RHOC: (validated, p 2.60e-5)
- FEN1: (validated, p 1.02e-5)
- ALYREF: (potential, p 2.19e-6)
- STIL: (potential, p 4.05e-4)
- CCNB2: (validated, p 1.99e-4)
- RECQL: (potential, p 2.14e-4)
- CCM2: (validated, p 8.37e-4)
- EIF2B1: (potential, p 1.31e-4)
- CIT: (validated, p 4.30e-4)
- RPL35: (potential, p 9.32e-4)
- ZDHHC5: (potential, p 2.65e-4)
- DNMT3A: (potential, p 6.96e-4)
- MRPS2: (potential, p 3.91e-4)
- SH3PXD2B: (potential, p 2.72e-4)
- KIF23 (kinesin family member 23): (validated, p 1.82e-4)
- EME1: (potential, p 3.88e-6)
- CARHSP1: (validated, p 1.25e-4)
- PHC2: (validated, p 7.57e-7)
- TARS1: (potential, p 2.30e-4)
- UBE2E1: (potential, p 5.44e-4)
- TNFAIP6: (potential, p 3.07e-4)
- IL1RAP: (potential, p 5.41e-4)
- WFDC10B: (potential, p 9.24e-5)
- FSCN1: (validated, p 8.95e-4)
- KCNQ5: (potential, p 2.65e-5)
- PSMC3 (proteasome 26S subunit, ATPase 3): (potential, p 1.19e-5)
- ZNF670: (potential, p 6.75e-6)
- DDIAS: (validated, p 8.52e-4)
- SMIM10: (potential, p 9.40e-4)
- NMNAT2: (potential, p 8.48e-4)
- SDHAF2: (potential, p 5.25e-4)
- UTP25: (potential, p 3.39e-4)
- POLR1G: (potential, p 2.80e-4)
- NME1: (potential, p 1.40e-4)
- GPN1 (GPN-loop GTPase 1): (potential, p 6.20e-4)
- CD99 (CD99 molecule (Xg blood group)): (validated, p 3.63e-4)
- PLCB3: (potential, p 2.23e-4)
- TCERG1: (potential, p 1.21e-4)
- GTSE1: (validated, p 4.23e-4)
- TP53BP2: (potential, p 2.79e-4)
- SMAD3: (validated, p 4.50e-4)
- RELA: (potential, p 5.27e-6)
- UBE2H: (potential, p 9.16e-4)
- F2RL3: (potential, p 7.64e-4)
- APOBEC3B: (potential, p 5.42e-5)
- MTA2: (potential, p 1.01e-4)
- RRP1B: (potential, p 1.09e-5)
- EIF4A3: (potential, p 1.41e-5)
- CPOX: (potential, p 6.52e-4)
- NOPCHAP1: (potential, p 5.07e-4)
- DDX39A: (potential, p 7.78e-4)
- PA2G4: (validated, p 3.04e-4)
- P3H4: (validated, p 2.09e-4)
- YY2: (potential, p 7.34e-4)
- ZFR: (potential, p 2.41e-4)
- MYO1B: (potential, p 9.87e-4)
- ARHGAP10: (validated, p 8.08e-4)
- NCKIPSD: (potential, p 3.10e-4)
- STBD1 (starch binding domain 1): (potential, p 1.62e-4)
- LOX: (potential, p 9.13e-6)
- ELAVL1: (potential, p 2.03e-4)
- NOL11: (potential, p 1.44e-6)
- ERI1: (potential, p 8.89e-4)
- RACGAP1: (validated, p 3.33e-4)
- POLR1F: (potential, p 8.28e-4)
- NFKB1: (potential, p 5.09e-4)
- VEZF1: (potential, p 3.83e-4)
- CP: (potential, p 6.17e-4)
- CCNY: (potential, p 3.07e-4)
- MED1: (potential, p 3.78e-5)
- TSPAN5: (potential, p 3.80e-4)
- RC3H2: (potential, p 2.39e-4)
- XRCC4: (potential, p 3.70e-5)
- PDGFB: (potential, p 9.81e-4)
- BZW2 (basic leucine zipper and W2 domains 2): (validated, p 7.04e-4)
- FPR3: (potential, p 2.57e-4)
- SNX12: (potential, p 6.56e-4)
- TAF5L: (potential, p 3.53e-6)
- NOP14: (potential, p 7.47e-5)
- HSF2BP: (validated, p 8.08e-4)
- PLK1: (validated, p 4.41e-4)
- NUSAP1: (validated, p 1.13e-4)
- DEPDC1: (validated, p 1.72e-4)
- CCNA2: (validated, p 4.74e-4)
- NCAPG2: (validated, p 6.53e-4)
- UBAP2: (potential, p 3.89e-5)
- SLAMF9: (potential, p 2.09e-6)
- RNF4: (potential, p 7.00e-4)
- ZBTB10: (potential, p 3.25e-4)
- RPL36A-HNRNPH2: (potential, p 1.78e-4)
- TBC1D16: (potential, p 3.45e-4)
- AKR1B15: (potential, p 8.94e-4)
- CDCA5: (validated, p 5.36e-5)
- HOMER1: (potential, p 4.11e-4)
- ALDH1B1: (potential, p 1.93e-4)
- PRIM2: (potential, p 9.59e-4)
- ITGAV: (potential, p 7.00e-5)
- LAMB1: (validated, p 2.48e-5)
- HNRNPF: (potential, p 1.59e-4)
- PLS3: (potential, p 3.70e-4)
- SPOCD1: (potential, p 7.61e-4)
- PLIN2: (potential, p 4.03e-5)
- SEMA4B: (validated, p 1.30e-7)
- ADM: (validated, p 4.08e-4)
- CENPK: (validated, p 1.14e-5)
- EIF3I: (potential, p 1.48e-5)
- ATRX: (potential, p 4.46e-4)
- H1-0: (potential, p 1.32e-4)
- ZNF746: (potential, p 1.00e-4)
- HAUS7: (potential, p 8.78e-4)
- MMP11: (potential, p 2.89e-5)
- ARSB: (potential, p 9.20e-4)
- ZNF143: (potential, p 3.06e-4)
- B4GALNT3: (potential, p 6.55e-4)
- SF1: (potential, p 7.34e-5)
- GNAI3: (validated, p 3.95e-4)
- DDX10: (potential, p 1.36e-5)
- CPNE8 (copine 8): (potential, p 2.14e-4)
- H1-4: (potential, p 6.44e-4)
- HRH1: (potential, p 1.54e-5)
- MST1R: (potential, p 3.86e-5)
- BMAL2: (validated, p 4.19e-4)
- MRPL21: (validated, p 9.88e-5)
- NOP56: (potential, p 3.77e-4)
- MPZ: (potential, p 4.45e-4)
- SNAPC1: (potential, p 2.49e-5)
- PAICS: (validated, p 2.41e-4)
- UCHL3 (ubiquitin C-terminal hydrolase L3): (potential, p 2.15e-5)
- CORO1C: (potential, p 9.94e-4)
- ZNF532: (potential, p 2.30e-4)
- RBM4: (potential, p 8.85e-4)
- BMP8A: (potential, p 4.24e-4)
- NUP160: (potential, p 1.59e-6)
- CLSPN (claspin): (validated, p 3.13e-5)
- EIF1AD: (potential, p 1.61e-4)
- RNASEH2A: (potential, p 8.73e-4)
- UTP6: (potential, p 1.85e-4)
- RPP30: (validated, p 1.79e-4)
- SEC24B: (potential, p 5.36e-4)
- NUP98 (nucleoporin 98 and 96 precursor): (potential, p 8.92e-4)
- VDR: (potential, p 2.06e-4)
- AATF: (potential, p 9.42e-4)
- SCFD2: (potential, p 3.19e-5)
- CSTF2: (potential, p 2.61e-5)
- C5orf34: (potential, p 7.19e-4)
- NUP85: (potential, p 4.73e-5)
- RCC1: (potential, p 3.54e-4)
- EIF4H: (validated, p 5.26e-4)
- DTL: (validated, p 2.51e-4)
- MTFR2: (validated, p 3.34e-4)
- MAD2L1: (validated, p 4.54e-5)
